Organism: Homo sapiens
Source: miEAA, miRTarBase mature

microRNAs (10):
- hsa-miR-150-5p
- hsa-miR-30a-5p
- hsa-miR-30b-5p
- hsa-miR-30c-5p
- hsa-miR-30d-5p
- hsa-miR-30e-5p
- hsa-miR-4757-5p
- hsa-miR-6744-3p
- hsa-miR-6778-3p
- hsa-miR-6878-3p

microRNA set: JDP2
